mitochondrial large ribosomal subunit
Saccharomyces cerevisiae S288C, Gene Ontology annotations

The larger of the two subunits of a mitochondrial ribosome. Two sites on the ribosomal large subunit are involved in translation: the aminoacyl site (A site) and peptidyl site (P site).

Identifier: GO:0005762
Parent terms: is a organellar large ribosomal subunit; is a mitochondrial protein-containing complex; part of mitochondrial ribosome
Aspect: cellular component
Evidence codes: IBA biological aspect of ancestor; IDA direct assay; IEA electronic annotation; ISA sequence alignment; NAS non-traceable author statement

Genes annotated directly (47):
- IMG1 (mitochondrial 54S ribosomal protein bL19m IMG1): part of, IDA PMID:12392552; NAS PMID:28154081; IBA
- IMG2 (mitochondrial 54S ribosomal protein mL49 IMG2): part of, IDA PMID:12392552; NAS PMID:28154081; IBA
- MHR1 (mitochondrial 54S ribosomal protein mL67 MHR1): part of, IDA PMID:24675956; NAS PMID:28154081
- MNP1 (mitochondrial 54S ribosomal protein bL12m MNP1): part of, IDA PMID:24675956; NAS PMID:28154081; IBA
- MRP20 (mitochondrial 54S ribosomal protein uL23m MRP20): part of, IDA PMID:1544898; NAS PMID:28154081; IDA PMID:9151978; IBA
- MRP35 (mitochondrial 54S ribosomal protein bL35m MRP35): part of, IDA PMID:24675956; NAS PMID:28154081; IBA
- MRP49 (mitochondrial 54S ribosomal protein mL61 MRP49): part of, IDA PMID:1544898; NAS PMID:28154081; IBA
- MRP7 (mitochondrial 54S ribosomal protein bL27m MRP7): is active in, IDA PMID:12392552 | part of, IDA PMID:12392552; NAS PMID:28154081; IBA
- MRPL1 (mitochondrial 54S ribosomal protein uL1m MRPL1): part of, IDA PMID:12392552; NAS PMID:28154081; IBA
- MRPL10 (mitochondrial 54S ribosomal protein uL15m MRPL10): part of, NAS PMID:28154081; IDA PMID:9151978; IBA
- MRPL11 (mitochondrial 54S ribosomal protein uL10m MRPL11): part of, NAS PMID:28154081; IDA PMID:9151978; IBA
- MRPL13 (mitochondrial 54S ribosomal protein mL50 MRPL13): part of, IDA PMID:2060626; NAS PMID:28154081
- MRPL15 (mitochondrial 54S ribosomal protein mL57 MRPL15): part of, IDA PMID:12392552; NAS PMID:28154081; IDA PMID:9151978; IEA; 1 more
- MRPL16 (mitochondrial 54S ribosomal protein uL16m MRPL16): part of, NAS PMID:28154081; IDA PMID:7478995; IDA PMID:9151978; IBA
- MRPL17 (mitochondrial 54S ribosomal protein mL46 MRPL17): part of, IDA PMID:12392552; NAS PMID:28154081; IDA PMID:9151978; IBA
- MRPL19 (mitochondrial 54S ribosomal protein uL11m MRPL19): part of, NAS PMID:28154081; IDA PMID:9151978; IBA
- MRPL20 (mitochondrial 54S ribosomal protein mL58 MRPL20): part of, IDA PMID:12392552; NAS PMID:28154081; IBA
- MRPL22 (mitochondrial 54S ribosomal protein uL22m MRPL22): part of, IDA PMID:12392552; NAS PMID:28154081; IBA
- MRPL23 (mitochondrial 54S ribosomal protein uL13m MRPL23): part of, IDA PMID:12392552; NAS PMID:28154081; IDA PMID:9151978; IBA
- MRPL24 (mitochondrial 54S ribosomal protein bL28m MRPL24): part of, NAS PMID:28154081; IDA PMID:9151978; IBA
- MRPL25 (mitochondrial 54S ribosomal protein mL59 MRPL25): part of, IDA PMID:12392552; NAS PMID:28154081; IEA; IBA
- MRPL27 (mitochondrial 54S ribosomal protein mL41 MRPL27): part of, IDA PMID:12392552; NAS PMID:28154081; IEA; IBA
- MRPL28 (mitochondrial 54S ribosomal protein mL40 MRPL28): part of, NAS PMID:28154081; IDA PMID:9151978
- MRPL3 (mitochondrial 54S ribosomal protein mL44 MRPL3): part of, IDA PMID:12392552; NAS PMID:28154081
- MRPL31 (mitochondrial 54S ribosomal protein mL60 MRPL31): part of, IDA PMID:12392552; NAS PMID:28154081; IBA
- MRPL32 (mitochondrial 54S ribosomal protein bL32m MRPL32): part of, IDA PMID:2060626; NAS PMID:28154081; IBA
- MRPL33 (mitochondrial 54S ribosomal protein uL30m MRPL33): part of, IDA PMID:2060626; NAS PMID:28154081; IBA
- MRPL35 (mitochondrial 54S ribosomal protein mL38 MRPL35): is active in, IDA PMID:12392552; IDA PMID:9151978 | part of, IDA PMID:12392552; NAS PMID:28154081; IDA PMID:9151978
- MRPL36 (mitochondrial 54S ribosomal protein bL31m MRPL36): part of, IDA PMID:12392552; NAS PMID:28154081; IEA; IBA
- MRPL37 (mitochondrial 54S ribosomal protein mL54 MRPL37): part of, IDA PMID:2060626; NAS PMID:28154081; IBA
- MRPL38 (mitochondrial 54S ribosomal protein uL14m MRPL38): part of, IDA PMID:12392552; NAS PMID:28154081; IDA PMID:9151978; IBA
- MRPL39 (mitochondrial 54S ribosomal protein bL33m MRPL39): part of, IDA PMID:2060626; NAS PMID:28154081
- MRPL4 (mitochondrial 54S ribosomal protein uL29m MRPL4): part of, IDA PMID:20404317; NAS PMID:28154081; IDA PMID:3060376; IBA
- MRPL40 (mitochondrial 54S ribosomal protein uL24m MRPL40): part of, IDA PMID:12392552; NAS PMID:28154081; IDA PMID:9151978
- MRPL44 (mitochondrial 54S ribosomal protein mL53 MRPL44): part of, IDA PMID:2060626; NAS PMID:28154081; IBA
- MRPL49 (mitochondrial 54S ribosomal protein bL21m MRPL49): part of, IDA PMID:12392552; NAS PMID:28154081; IDA PMID:9151978; IBA
- MRPL50 (mitochondrial 54S ribosomal protein bL9m MRPL50): part of, IDA PMID:12392552; NAS PMID:28154081; IBA
- MRPL51 (mitochondrial 54S ribosomal protein mL43 MRPL51): part of, IDA PMID:12392552; NAS PMID:28154081; IBA
- MRPL6 (mitochondrial 54S ribosomal protein uL6m MRPL6): part of, IDA PMID:12392552; NAS PMID:28154081; IDA PMID:9151978; IBA
- MRPL7 (mitochondrial 54S ribosomal protein uL5m MRPL7): part of, NAS PMID:28154081; IDA PMID:9151978; IBA
- MRPL8 (mitochondrial 54S ribosomal protein bL17m MRPL8): part of, IDA PMID:12392552; NAS PMID:28154081; IBA
- MRPL9 (mitochondrial 54S ribosomal protein uL3m MRPL9): part of, IDA PMID:2060626; NAS PMID:28154081; IBA
- MRX14 (mitochondrial 54S ribosomal protein bL34m MRX14): part of, NAS PMID:28154081; IBA; ISA PMID:12392552
- PTH4 (Pth4p): is active in, IDA PMID:25683707
- RML2 (mitochondrial 54S ribosomal protein uL2m RML2): part of, NAS PMID:28154081; IDA PMID:9445368; IBA
- RTC6 (mitochondrial 54S ribosomal protein bL36m RTC6): part of, NAS PMID:28154081; IBA; ISA PMID:12392552
- YML6 (mitochondrial 54S ribosomal protein uL4m YML6): part of, NAS PMID:28154081; IDA PMID:9151978; IBA
